# Conotruncal heart malformations

Organism: Homo sapiens
Source: Enrichr library Rare Diseases GeneRIF ARCHS4 Predictions
Set type: genes associated with a disease
Resource: https://www.ncbi.nlm.nih.gov/gene/about-generif

Genes (200):
UPF1, EIF4G1, IGF2R, RP11-1212A22.1, ILRUN, SETD1A, KDM5C, NUCB1, PRR12, TSPAN9, GCN1, LAMB2, BAZ2A, NPLOC4, ATP2A2, EPAS1, RBP5, NUFIP2, FHOD1, SMG5, RAPGEF1, TRIO, NID1, ZFP91, NUP153,
CNOT1, HDLBP, SH3PXD2A, POM121, PLXND1, NOTCH2, ADAMTSL4, DVL3, CHPF2, SNX9, WASH5P, TPCN1, SETD1B, CERS2, TMEM214, LRP1, SKI, USP24, TAOK2, MAT1A, CARM1, MAPKAPK2, PRPF8, ASXL1, PACSIN2,
ERGIC1, SZRD1, EPB41L2, YBX3, RNF169, HCFC1, PHRF1, WDR26, MACF1, TMEM63B, KIF1C, RPTOR, SLC12A4, PBX2, HIRA, HNRNPL, FYCO1, MFN2, GTF3C1, CLUH, ERF, FURIN, PAH, SENP3, LAMB1,
NFE2L1, PIEZO1, ZSWIM8, MOGS, AKT1S1, ECE1, CDC42BPB, HSPG2, VPS13D, TRIP12, KHNYN, EVC, RRBP1, DNM2, NOP9, BRD2, KIF13A, ARHGEF11, EP400, PABPC4, SLC4A2, ATP13A3, EPHX1, UBR4, SF1,
STRN, WDR81, TNS1, ATP11A, BRPF3, CAST, ANO6, DDI2, MYH9, RP5-966M1.6, KDM2A, BAG6, FNDC3B, OSBP, H6PD, MED15, CAPN15, CPD, ACO1, CPB2, EHBP1L1, C1S, MCM3AP, C1R, ZNF592,
SEC16A, RP11-958N24.1, IL13RA1, ZDHHC5, GANAB, SNX33, ABL1, SLC39A14, MGAT4B, CREBBP, HTT, AP3D1, SUPT6H, SRRM2, PTBP1, PKD1P1, PICALM, P4HB, SLC39A7, MTOR, URB1, PCNX3, KHSRP, ANKRD52, ATXN2L,
TLN1, PVR, KDM3B, PXDC1, REXO1, ESYT2, LONP1, GTPBP2, LAMC1, EP300, TRRAP, BLTP2, UBE3C, TGOLN2, ACSM5, FAM120A, HUWE1, SMG1, FBRS, HNRNPUL1, INPPL1, GATAD2A, NDST1, ABCC1, CFH,
ACIN1, UGGT1, TBC1D2B, WNK1, FOSL2, ZC3H7B, PRRC2A, LARP1, MYO1C, SRCAP, NUP98, TRAPPC10, LENG8, CIC, C3, KMT2B, LRP5, TCF20, DIDO1, NFIC, SP1, MAFG, HEG1, NCOR2, COL18A1
